Organism: Homo sapiens
Source: MSigDB 2026.2.Hs, GO biological process

Members (7):
- POR (cytochrome p450 oxidoreductase)
- MC2R (melanocortin 2 receptor)
- DAB2 (DAB adaptor protein 2)
- NR5A2 (nuclear receptor subfamily 5 group A member 2)
- BMP6 (bone morphogenetic protein 6)
- POMC (proopiomelanocortin)
- WNT4 (Wnt family member 4)

Gene set: GOBP_POSITIVE_REGULATION_OF_STEROID_HORMONE_BIOSYNTHETIC_PROCESS
positive regulation of steroid hormone biosynthetic process
Exact source: GO:0090031
